Organism: Homo sapiens
Source: Enrichr library BioPlex 2017
Set type: proteins that physically interact with the named protein or belong to its complex
Resource: http://bioplex.hms.harvard.edu/

Genes (25):
- ALX3 (ALX homeobox 3)
- APLF (aprataxin and PNKP like factor)
- CENPA (centromere protein A)
- CETN1 (centrin 1)
- CHD1L (chromodomain helicase DNA binding protein 1 like)
- H2AX (H2A.X variant histone)
- H2BC1 (H2B clustered histone 1)
- H3C1 (H3 clustered histone 1)
- H4C1 (H4 clustered histone 1)
- L3MBTL1 (L3MBTL histone methyl-lysine binding protein 1)
- MACROD1 (mono-ADP ribosylhydrolase 1)
- MACROH2A2 (macroH2A.2 histone)
- NAA40 (N-alpha-acetyltransferase 40, NatD catalytic subunit)
- POLB (DNA polymerase beta)
- RNF146 (ring finger protein 146)
- RPA2 (replication protein A2)
- RPA4 (replication protein A4)
- SIX2 (SIX homeobox 2)
- SPIN2B (spindlin family member 2B)
- SSRP1 (structure specific recognition protein 1)
- TEAD2 (TEA domain transcription factor 2)
- TIPIN (TIMELESS interacting protein)
- WDR76 (WD repeat domain 76)
- XPC (XPC complex subunit, DNA damage recognition and repair factor)
- XRCC6 (X-ray repair cross complementing 6)

Set: SUPT16H
